Gene set: Encephalomyopathy
Species: Homo sapiens
Database: Enrichr library Rare Diseases AutoRIF Gene Lists
Set type: genes associated with a disease
Resource: https://amp.pharm.mssm.edu/geneshot/

Genes (108):
PRKN, NDUFS8, TWNK, APTX, NDUFA1, FAS, NDUFV1, BAX, OPA1, CASP3, NRF1, COQ6, STS, POLG, COX10, PGD, UQCRC2, NDUFS4, BCS1L, MPV17, EPM2A, NDUFS1, SDHB, UQCRQ, NDUFS3,
HP, GAL, ASL, PDHA1, DGUOK, SIRT1, TMEM70, MT-ND5, UQCRB, RPE, TK2, GAN, SUCLA2, MPG, MAK, UQCC2, UPP1, NDUFV2, RHO, CFTR, POLG2, ATG5, POLE, PGC, KIT,
MT-CYB, TSFM, NDUFS2, MGME1, FOXRED1, MT-ND1, CYC1, GFER, COQ8A, COX15, COQ4, PDSS2, LYRM7, PPARGC1A, SURF1, SCO2, TFAM, PRSS1, ABR, VARS2, NQO1, ACAD9, RNASEH1, MT-ATP6, COQ7,
SDHA, FASTKD2, MT-ND3, SUCLG2, PDSS1, TYMP, FBXL4, MTRFR, CA2, SUCLG1, MAL, AIFM1, ERG, PTEN, RRM2B, TTC19, SOD2, SCT, NDUFS7, COX6B1, COQ9, DMD, COQ2, NPS, COQ8B,
RARS2, TRMU, MT-ND6, MFN2, PINK1, MTFMT, HLA-DRB1, NUCLEOLIN
